# PLEKHH1

Organism: Homo sapiens
Source: miEAA, miRTarBase mature

microRNAs (34):
- hsa-miR-1273h-5p
- hsa-miR-149-3p
- hsa-miR-214-5p
- hsa-miR-24-3p
- hsa-miR-30b-3p
- hsa-miR-30c-1-3p
- hsa-miR-30c-2-3p
- hsa-miR-3122
- hsa-miR-3689a-3p
- hsa-miR-3689b-3p
- hsa-miR-3689c
- hsa-miR-383-3p
- hsa-miR-3913-5p
- hsa-miR-3926
- hsa-miR-4284
- hsa-miR-450a-1-3p
- hsa-miR-4728-5p
- hsa-miR-4796-3p
- hsa-miR-520g-3p
- hsa-miR-520h
- hsa-miR-6513-5p
- hsa-miR-6514-3p
- hsa-miR-6779-5p
- hsa-miR-6780a-5p
- hsa-miR-6785-5p
- hsa-miR-6788-5p
- hsa-miR-6799-5p
- hsa-miR-6811-3p
- hsa-miR-6847-3p
- hsa-miR-6883-5p
- hsa-miR-7-5p
- hsa-miR-7106-5p
- hsa-miR-7977
- hsa-miR-887-5p
